Organism: Gallus gallus
Source: Gene Ontology annotations
Aspect: biological process
Evidence codes: IEA electronic annotation; ISS sequence or structural similarity

Genes annotated directly (2):
- MRE11 (MRE11 homolog, double strand break repair nuclease): involved in, IEA; ISS
- SAMHD1 (SAM and HD domain containing deoxynucleoside triphosphate triphosphohydrolase 1): involved in, ISS

Genes annotated directly: involved in, IEA (4):
- RBBP8 (RB binding protein 8, endonuclease)
- RAD50 (RAD50 double strand break repair protein)
- NBN (nibrin)
- EXO1 (exonuclease 1)

GO term: DNA strand resection involved in replication fork processing
The 5' to 3' exonucleolytic resection of DNA at the site of a stalled replication fork that contributes to replication fork processing.
Identifier: GO:0110025
Parent terms: is a DNA metabolic process; part of replication fork processing
